Organism: Homo sapiens
Source: Enrichr library Rummagene transcription factors
Set type: gene sets mined from supplementary tables of open-access papers
Resource: https://rummagene.com/

Genes (96):
- RNF44 (ring finger protein 44)
- SH3KBP1 (SH3 domain containing kinase binding protein 1)
- TNFRSF1A (TNF receptor superfamily member 1A)
- CST6 (cystatin E/M)
- MAFK (MAF bZIP transcription factor K)
- BCL9L (BCL9 like)
- PRKCE (protein kinase C epsilon)
- HIVEP2 (HIVEP zinc finger 2)
- SLC35E2A (solute carrier family 35 member E2A (pseudogene))
- ADAM9 (ADAM metallopeptidase domain 9)
- MYO15B (myosin XVB)
- EPCAM (epithelial cell adhesion molecule)
- PTPRH (protein tyrosine phosphatase receptor type H)
- AXL (AXL receptor tyrosine kinase)
- HMGA1 (high mobility group AT-hook 1)
- TM2D2 (TM2 domain containing 2)
- HCFC1R1 (host cell factor C1 regulator 1)
- ANXA2P2 (annexin A2 pseudogene 2)
- SERPINA3 (serpin family A member 3)
- RBP2 (retinol binding protein 2)
- CDC42EP1 (CDC42 effector protein 1)
- BCL10 (BCL10 immune signaling adaptor)
- PPARG (peroxisome proliferator activated receptor gamma)
- CCL20 (C-C motif chemokine ligand 20)
- PLEC (plectin)
- DHRS3 (dehydrogenase/reductase 3)
- CSRNP1 (cysteine and serine rich nuclear protein 1)
- BCL3 (BCL3 transcription coactivator)
- FHL2 (four and a half LIM domains 2)
- SYTL3 (synaptotagmin like 3)
- AMN1 (antagonist of mitotic exit network 1 homolog)
- CEACAM21 (CEA cell adhesion molecule 21)
- TM4SF4 (transmembrane 4 L six family member 4)
- PLD1 (phospholipase D1)
- DAW1 (dynein assembly factor with WD repeats 1)
- ZC3H12A (zinc finger CCCH-type containing 12A)
- CLDN6 (claudin 6)
- CCDC12 (coiled-coil domain containing 12)
- IGF2BP2 (insulin like growth factor 2 mRNA binding protein 2)
- HAVCR1 (hepatitis A virus cellular receptor 1)
- SLC22A3 (solute carrier family 22 member 3)
- LAMC2 (laminin subunit gamma 2)
- SPOCK2 (SPARC (osteonectin), cwcv and kazal like domains proteoglycan 2)
- IRF2BP2 (interferon regulatory factor 2 binding protein 2)
- PLEKHG2 (pleckstrin homology and RhoGEF domain containing G2)
- SMAD3 (SMAD family member 3)
- ISG20 (interferon stimulated exonuclease gene 20)
- CDHR2 (cadherin related family member 2)
- PADI3 (peptidyl arginine deiminase 3)
- LEKR1 (leucine, glutamate and lysine rich 1)
- FBXW8 (F-box and WD repeat domain containing 8)
- CAPN2 (calpain 2)
- ABLIM1 (actin binding LIM protein 1)
- KIFC3 (kinesin family member C3)
- CRYBG2 (crystallin beta-gamma domain containing 2)
- HES1 (hes family bHLH transcription factor 1)
- DDX47 (DEAD-box helicase 47)
- SLC35E2B (solute carrier family 35 member E2B)
- TFPI (tissue factor pathway inhibitor)
- KRT8 (keratin 8)
- TNFRSF12A (TNF receptor superfamily member 12A)
- NOS1AP (nitric oxide synthase 1 adaptor protein)
- CLU (clusterin)
- PPP1R15A (protein phosphatase 1 regulatory subunit 15A)
- RAPGEF5 (Rap guanine nucleotide exchange factor 5)
- PLEKHG3 (pleckstrin homology and RhoGEF domain containing G3)
- ANXA3 (annexin A3)
- ZFP36 (ZFP36 zinc finger CCCH-type)
- BMAL2 (basic helix-loop-helix ARNT like 2)
- ZNF395 (zinc finger protein 395)
- PARD6B (par-6 family cell polarity regulator beta)
- SLC25A45 (solute carrier family 25 member 45)
- RPN2 (ribophorin II)
- PPP1R13L (protein phosphatase 1 regulatory subunit 13 like)
- MYOF (myoferlin)
- ETS2 (ETS proto-oncogene 2, transcription factor)
- CD55 (CD55 molecule (Cromer blood group))
- TNIP1 (TNFAIP3 interacting protein 1)
- S100A10 (S100 calcium binding protein A10)
- MTUS1 (microtubule associated scaffold protein 1)
- ELF3 (E74 like ETS transcription factor 3)
- KLK6 (kallikrein related peptidase 6)
- FAM107B (family with sequence similarity 107 member B)
- TGFBR2 (transforming growth factor beta receptor 2)
- UPP1 (uridine phosphorylase 1)
- POLR1G (RNA polymerase I subunit G)
- AHNAK2 (AHNAK nucleoprotein 2)
- POU2F2 (POU class 2 homeobox 2)
- PKIB (cAMP-dependent protein kinase inhibitor beta)
- KLK7 (kallikrein related peptidase 7)
- LIPH (lipase H)
- SLC16A5 (solute carrier family 16 member 5)
- ID1 (inhibitor of DNA binding 1)
- ADRA1B (adrenoceptor alpha 1B)
- THOC6 (THO complex subunit 6)
- ANXA2 (annexin A2)

Set: PMC10200789-41392 2023 1466 MOESM5 ESM.xlsx-TFs Target genes-Top 100 targetGene JUN JUN
Study: PMC10200789
